Set: BL1857 (RBM14)
Species: Homo sapiens
Database: Harmonizome dataset NURSA Protein Complexes
Set type: protein complex
Association: protein-protein complex associations by identification of protein in complex recovered using IP-MS
Measurement: protein complex by immuno-precipitation followed by mass spectrometry

Genes (39):
- HNRNPM (heterogeneous nuclear ribonucleoprotein M)
- CLASP1 (cytoplasmic linker associated protein 1)
- TOP2A (DNA topoisomerase II alpha)
- IGFBP3 (insulin like growth factor binding protein 3)
- EIF4A3 (eukaryotic translation initiation factor 4A3)
- GTF2I (general transcription factor IIi)
- TUBA3E (tubulin alpha 3e)
- HNRNPU (heterogeneous nuclear ribonucleoprotein U)
- TRIM21 (tripartite motif containing 21)
- ERC1 (ELKS/RAB6-interacting/CAST family member 1)
- PCBP1 (poly(rC) binding protein 1)
- DDX19A (DEAD-box helicase 19A)
- PFKP (phosphofructokinase, platelet)
- PCBP2 (poly(rC) binding protein 2)
- HSP90AA1 (heat shock protein 90 alpha family class A member 1)
- SEPTIN2 (septin 2)
- HSPA5 (heat shock protein family A (Hsp70) member 5)
- MAD1L1 (mitotic arrest deficient 1 like 1)
- TUBB (tubulin beta class I)
- WAPL (WAPL cohesin release factor)
- TARDBP (TAR DNA binding protein)
- HSP90AB1 (heat shock protein 90 alpha family class B member 1)
- HDAC1 (histone deacetylase 1)
- AHNAK (AHNAK nucleoprotein)
- HNRNPK (heterogeneous nuclear ribonucleoprotein K)
- FBXO11 (F-box protein 11)
- WRNIP1 (WRN helicase interacting protein 1)
- HSPA1B (heat shock protein family A (Hsp70) member 1B)
- SMC2 (structural maintenance of chromosomes 2)
- PARP1 (poly(ADP-ribose) polymerase 1)
- LMNA (lamin A/C)
- XRCC6 (X-ray repair cross complementing 6)
- KIFC1 (kinesin family member C1)
- IQGAP1 (IQ motif containing GTPase activating protein 1)
- GAPDH (glyceraldehyde-3-phosphate dehydrogenase)
- RACGAP1 (Rac GTPase activating protein 1)
- RELCH (RAB11 binding and LisH domain, coiled-coil and HEAT repeat containing)
- FN1 (fibronectin 1)
- RBM14 (RNA binding motif protein 14)
